PMC5856858 F1
Homo sapiens, Enrichr library PFOCR Pathways 2023

Study: PMC5856858
Set type: genes read from a pathway figure of a published paper
Resource: https://pfocr.wikipathways.org/

Genes (16):
AIP, ATF4, BAD, BID, CAD, CASP7, DAXX, FADD, HRK, HTRA2, IK, MCL1, PIR, SET, TRADD, TRAF2
